CCR chemokine receptor binding (GO:0048020)
Danio rerio, FishEnrichr library GO Molecular Function 2018

Set type: genes annotated to a Gene Ontology molecular function

Genes (18):
- ccl34b
- ccl38
- xcl32a
- ccl25b (C-C motif chemokine ligand 25b)
- ccl38a
- LOC101884623
- ccl39.6 (chemokine (C-C motif) ligand 39, duplicate 6)
- ccl20b (C-C motif chemokine ligand 20b)
- ccl35
- ccl20a
- ccl25a (C-C motif chemokine ligand 25a)
- ccl44 (chemokine (C-C motif) ligand 44)
- ccl36
- ccl19b (C-C motif chemokine ligand 19b)
- LOC100002392 (chemokine CCL-C17a)
- ccl32a
- cxcl32b
- ccl19a
